Compound: PD232038
Species: Homo sapiens
Database: Probes & Drugs

Targets (7):
- AMPC: biochemical pActivity 5.05
- CYP2C19 (cytochrome P450 family 2 subfamily C member 19): biochemical pActivity 4.4
- CYP2D6 (cytochrome P450 family 2 subfamily D member 6 (gene/pseudogene)): biochemical pActivity 4.95
- KMT2A (lysine methyltransferase 2A): biochemical pActivity 4.4
- MEN1 (menin 1): biochemical pActivity 4.4
- RECQL (RecQ like helicase): biochemical pActivity 6.55
- TSHR (thyroid stimulating hormone receptor): biochemical pActivity 4.6
